Organism: Macaca mulatta
Source: Gene Ontology annotations
Aspect: molecular function
Further genes annotated only to more specific terms: 2598
Evidence codes: IBA biological aspect of ancestor; IEA electronic annotation

Genes annotated directly (1):
- YBX3 (Y-box binding protein 3): enables, IEA; IBA

Genes annotated directly: enables, IEA (610):
A0A1D5Q1A7, A0A1D5QAL8, A0A1D5QBC4, A0A1D5QC84, A0A1D5QGV1, A0A1D5QKR8, A0A1D5QUX7, A0A1D5QZ54, A0A1D5RGM0, A0A5F7Z7S6, A0A5F7Z8Z3, A0A5F7Z9Q8, A0A5F7ZA72, A0A5F7ZAL9, A0A5F7ZBM1, A0A5F7ZBV9, A0A5F7ZDG8, A0A5F7ZF74, A0A5F7ZIA3, A0A5F7ZKA1, A0A5F7ZPG5, A0A5F7ZPQ2, A0A5F7ZQY8, A0A5F7ZUD2, A0A5F7ZV64,
A0A5F7ZWL7, A0A5F7ZX02, A0A5F7ZY91, A0A5F7ZZ33, A0A5F7ZZ89, A0A5F8A0F8, A0A5F8A103, A0A5F8A5A2, A0A5F8A7E5, A0A5F8ABZ3, A0A5F8ACK1, A0A5F8ACL2, A0A5F8AFW1, A0A5F8AGK9, A0A5F8AGL5, A0A5F8AGV2, A0A5F8AHK3, A0A5F8ALF4, A0A5F8ALL2, A0A5F8ALZ7, A0A5F8AN73, A0A5F8APW3, A0A5F8AR17, A0A5F8ARJ5, A0A5F8ASU6,
A1CF, AARS1, AARS2, ABT1, ACIN1, AEN, AGGF1, AGO1, AGO2, AGO3, AGO4, AKAP1, AKAP17A, ALKBH8, ALYREF, ANG, ANKHD1, ANKRD17, ARPP21, ASCC1, ASCC3, BICC1, BLM, BOLL, BRAP,
BRIP1, CARHSP1, CELF1, CELF2, CELF3, CELF4, CELF5, CELF6, CENPB, CHERP, CIRBP, CIZ1, CMTR1, CNBP, CNOT4, CNOT7, CNOT8, CPEB1, CPEB2, CPEB3, CPEB4, CPSF1, CPSF4, CPSF6, CPSF7,
CSDC2, CSDE1, CSTF2, CSTF2T, DARS1, DARS2, DAZAP1, DAZL, DBF4, DBF4B, DDB1, DDX1, DDX10, DDX11, DDX17, DDX18, DDX19A, DDX20, DDX21, DDX23, DDX24, DDX25, DDX27, DDX28, DDX31,
DDX39A, DDX39B, DDX3X, DDX3Y, DDX4, DDX41, DDX42, DDX43, DDX46, DDX47, DDX49, DDX5, DDX50, DDX51, DDX52, DDX53, DDX54, DDX55, DDX56, DDX59, DDX6, DDX60, DDX60L, DHX15, DHX16,
DHX29, DHX30, DHX33, DHX34, DHX36, DHX37, DHX38, DHX40, DHX57, DHX58, DHX8, DHX9, DICER1, DNAJC17, DNAJC21, DND1, EEF1AKMT1, EIF2S1, EIF3B, EIF3G, EIF4A1, EIF4A2, EIF4A3, EIF4B, EIF4H,
ELAVL1, ELAVL2, ELAVL3, ELAVL4, ENDOD1, ENOX1, ENOX2, ENPP1, ENPP2, ENPP3, ERCC2, ERI1, ERI2, ERI3, ESRP1, ESRP2, EWSR1, EXD1, EXD2, EXD3, EXOG, EXOSC1, EXOSC10, F6XM83, F7DC82,
F7F3I2, F7HC96, F7HQG4, F7HT04, FAN1, FANCM, FMR1, FUBP1, FUBP3, FXR1, FXR2, G3BP1, G3BP2, GIN1, GPANK1, GPATCH1, GPATCH11, GPATCH2, GPATCH3, GPATCH4, GPATCH8, GPKOW, GRSF1, GTF3A, HDLBP,
HELQ, HEMK1, HEMK2, HFM1, HLTF, HNRNPA0, HNRNPA1, HNRNPA1L2, HNRNPA2B1, HNRNPA3, HNRNPAB, HNRNPC, HNRNPD, HNRNPDL, HNRNPF, HNRNPH1, HNRNPH2, HNRNPH3, HNRNPK, HNRNPL, HNRNPLL, HNRNPM, HNRNPR, HTATSF1, IGF2BP1,
IGF2BP2, IGF2BP3, IGHMBP2, IMPDH1, ISG20, ISG20L2, JRK, JRKL, KARS1, KDM5B, KHDRBS1, KHDRBS2, KHDRBS3, KHSRP, KIFBP, KLHL23, KRR1, LARP4, LARP4B, LARP6, LARP7, LEMD3, LIN28B, LOC100271729, LOC100425237,
LOC106995411, LOC106995413, LOC106995447, LOC106998255, LOC114679273, LOC693880, LOC695050, LOC703365, LOC703578, LOC706140, LOC708923, LOC709576, LOC712203, LOC713490, LOC719262, MARF1, MATR3, MCM3AP, METTL4, METTL5, MEX3A, MEX3B, MEX3C, MEX3D, MSI1,
MSI2, MTERF1, MTERF2, MTERF3, MTERF4, MTHFSD, MTREX, MYEF2, NARS1, NARS2, NCBP2, NCBP2L, NEIL1, NEIL2, NEIL3, NELFE, NFX1, NIFK, NKRF, NOL8, NONO, NOVA1, NOVA2, NPM1, NR0B1,
NUCLEOLIN, NUP35, NXF1, NXF3, NYNRIN, PABPC1, PABPC1L, PABPC1L2B, PABPC3, PABPC4, PABPC4L, PABPC5, PABPN1, PABPN1L, PAN2, PARN, PCBP1, PCBP2, PCBP3, PCBP4, PDCD11, PINX1, PIWIL1, PIWIL2, PIWIL3,
PIWIL4, PNLDC1, PNMA3, PNO1, PNPT1, POGK, POGZ, POLA1, POLD1, POLDIP3, POLE, POLN, POLQ, POLR1H, POLR2G, POLR2I, POLR3K, POP7, PPARGC1A, PPARGC1B, PPIE, PPIL4, PPRC1, PSPC1, PTBP1,
PTBP2, PTBP3, PUF60, QKI, R3HCC1, R3HDM1, R3HDM2, R3HDM4, RALY, RALYL, RAVER1, RAVER2, RBBP6, RBFOX1, RBFOX2, RBFOX3, RBM10, RBM11, RBM12, RBM12B, RBM14, RBM15, RBM15B, RBM17, RBM18,
RBM19, RBM20, RBM22, RBM23, RBM24, RBM25, RBM26, RBM27, RBM28, RBM3, RBM33, RBM34, RBM38, RBM39, RBM41, RBM42, RBM44, RBM45, RBM46, RBM47, RBM48, RBM4B, RBM5, RBM6, RBM7,
RBM8A, RBMS1, RBMS2, RBMS3, RBMX, RBMX2, RBMXL1, RBMXL2, RBPMS, RBPMS2, RCAN1, RCAN2, RCAN3, RDM1, RECQL, RECQL5, REV3L, REXO1, REXO2, REXO4, REXO5, RIGI, RNASE1, RNASE10, RNASE3,
RNASE4, RNASE6, RNASE7, RNASE9, RNASEH1, RNASEH2A, RNPC3, RNPS1, RPA1, RPP25, RPP25L, RPS18, RRP7A, RTEL1, RTL4, SAFB, SAFB2, SAMHD1, SART3, SCAF4, SCAF8, SCAND3, SCAPER, SETD1A, SETD1B,
SETMAR, SF1, SF3A2, SF3A3, SF3B3, SF3B4, SF3B6, SFPQ, SKIC2, SLIRP, SLTM, SND1, SNRNP200, SNRNP35, SNRNP70, SNRPA, SNRPB2, SNRPC, SON, SOX7, SPAG7, SPEN, SRBD1, SREK1, SREK1IP1,
SRP19, SRRT, SRSF1, SRSF10, SRSF11, SRSF12, SRSF2, SRSF3, SRSF4, SRSF5, SRSF6, SRSF7, SRSF8, SRSF9, SSB, STEEP1, SUGP1, SUGP2, SULT2B1, SUPT6H, SYNCRIP, SYNJ1, SYNJ2, TAF15, TARDBP,
TBC1D13, TBK1, TCEA1, TCEA2, TCEA3, TDRD10, TDRKH, TEFM, TFIP11, TIA1, TIAL1, TIGD1, TIGD2, TIGD5, TIGD6, TIGD7, TMEM63A, TNRC6A, TNRC6B, TNRC6C, TOE1, TRA2A, TRA2B, TREX1, TRIM72,
TRIT1, TRMT11, TRMT2A, TRNAU1AP, TSEN15, TSEN2, TSEN34, TTC14, TUT1, TUT4, TUT7, U2AF1, U2AF1L4, U2AF2, U2SURP, UHMK1, UPF3A, UPF3B, WBP4, WDR13, WRN, XRN1, XRN2, YTHDC2, ZCCHC10,
ZCCHC13, ZCCHC14, ZCCHC17, ZCCHC2, ZCCHC24, ZCCHC3, ZCCHC4, ZCCHC7, ZCCHC8, ZCCHC9, ZCRB1, ZDBF2, ZFHX2, ZFHX4, ZFR, ZFR2, ZGPAT, ZMAT1, ZMAT2, ZMAT3, ZMAT4, ZNF318, ZNF346, ZNF385A, ZNF385B,
ZNF385C, ZNF385D, ZNF407, ZNF593, ZNF622, ZNF638, ZNF697, ZNF830, ZRANB3, ZRSR2

Genes annotated directly: enables, IBA; IEA (4):
- YBX1 (Y-box binding protein 1)
- A0A1D5QC00
- YBX2 (Y-box binding protein 2)
- A0A5F7ZNK7

GO term: nucleic acid binding
Binding to a nucleic acid.
Identifier: GO:0003676
Parent terms: is a binding
Child terms with annotated genes: transcription regulatory region nucleic acid binding (1354); DNA binding (2093); RNA binding (1094); DNA/RNA hybrid binding (5); annealing activity (9)
